Organism: Homo sapiens
Source: DISEASES (Jensen lab), knowledge channel; confidence from 1 to 5

Genes annotated directly (4):
- CLU (clusterin): confidence 4, AmyCo
- TGFBI (transforming growth factor beta induced): confidence 4, AmyCo | confidence 5, MedlinePlus
- LTF (lactotransferrin): confidence 4, AmyCo
- APOE (apolipoprotein E): confidence 4, AmyCo

Genes annotated directly: confidence 5, MedlinePlus (11):
COL8A2 ATP1B1 DCN LAMC1 TCF4 KRT3 KANK4 AGBL1 KRT12 SLC4A11 ZEB1

Further genes annotated to more specific terms (8):
GSN CST3 ACTA2 APCS CYP4V2 C9 C3 SERPINA1

Term: corneal dystrophy
Bilateral hereditary disorders of the cornea, usually autosomal dominant, which may be present at birth but more frequently develop during adolescence and progress slowly throughout life. Central macular dystrophy is transmitted as an autosomal recessive defect.
Identifier: DOID:2566
Synonyms: CORNEAL DYSTROPHY, DOMINANT/RECESSIVE; Corneal Stromal Dystrophy; Groenouw's Dystrophies; Groenouw Dystrophies; hereditary corneal dystrophies; hereditary corneal dystrophy
Parent terms: is a corneal disease; is a Hereditary Eye Diseases
Child terms with annotated genes: Bietti crystalline corneoretinal dystrophy (1); epithelial and subepithelial dystrophy (5); epithelial-stromal TGFBI dystrophy (11); stromal dystrophy (1); corneal endothelial dystrophy (8)
